regulation of endocytosis (GO:0030100)
Drosophila melanogaster, FlyEnrichr library GO Biological Process GeneRIF Predicted zscore

Set type: genes predicted for the term from their co-expression with genes already linked to it

Genes (44):
Sxl unc-13 ewg vari dlg1 chn sano Cirl DIP2 DCP2 Lrrk TBPH Wnt5 fz2 pyd Eph kug Nrx-IV Ephrin sdk Sema2b wnd Psi Pkn Zyx
hbs Fak wit ed sinu ths PlexA g psq inaE shg RhoGAPp190 dlp emc aPKC Tnks PlexB Ten-a AGO1
